Organism: Homo sapiens
Source: Alliance of Genome Resources disease annotations
Evidence codes: IAGP association of genotype and phenotype; IDA direct assay; IEA electronic annotation; IEP expression pattern; IMP mutant phenotype

Associated genes (9):
- BRCA1 (BRCA1 DNA repair associated): implicated, IMP PMID:8589721
- CAT (catalase): marker, IEP PMID:25050522
- CCNE1 (cyclin E1): implicated, IDA PMID:18089785
- CYP1B1 (cytochrome P450 family 1 subfamily B member 1): marker via orthology, IEA based on Cyp1b1 (Rno)
- H19 (H19 imprinted maternally expressed transcript): marker, IEP PMID:9811352
- KSR1 (kinase suppressor of ras 1): implicated, IMP PMID:24909178
- MUC1 (mucin 1, cell surface associated): marker, IEP PMID:7678777
- MXI1 (MAX interactor 1, dimerization protein): implicated via orthology, IEA based on Mxi1 (Rno)
- TNF (tumor necrosis factor): implicated, IDA PMID:12536235

Shown not to apply (1):
- FGFR3 (fibroblast growth factor receptor 3): not implicated, IAGP PMID:11466624

Further genes annotated to more specific terms (1):
- ERBB2 (erb-b2 receptor tyrosine kinase 2)

Disease: breast adenocarcinoma
A breast carcinoma that originates in the milk ducts and/or lobules (glandular tissue) of the breast.
Identifier: DOID:3458
Synonyms: adenocarcinoma of breast; adenocarcinoma of the breast; mammary adenocarcinoma
Parent terms: is a adenocarcinoma; is a breast carcinoma
Child terms with annotated genes: mammary Paget's disease (1)
